Organism: Homo sapiens
Source: Human Reference Atlas ASCT+B tables
Organ: lung
References: Heitzman, E. Robert, Bedros Markarian, Ira Berger, and Edwin Dailey. “The Secondary Pulmonary Lobule: A Practical Concept for Interpretation of Chest Radiographs.” Radiology 93, no. 3 (September 1, 1969): 507–12. https://doi.org/10.1148/93.3.507.; https://doi.org/10.1148/93.3.507; Lynne Reid. “The Secondary Lobule in the Adult Human Lung, with Special Reference to Its Appearance in Bronchograms.” Thorax 13, no. 2 (June 1, 1958): 110. https://doi.org/10.1136/thx.13.2.110.; https://doi.org/10.1136/thx.13.2.110

Gene markers (7):
- COL1A2 (collagen type I alpha 2 chain)
- COX4I2 (cytochrome c oxidase subunit 4I2)
- DCN (decorin)
- HIGD1B (HIG1 hypoxia inducible domain family member 1B)
- LAMC3 (laminin subunit gamma 3)
- PDGFRB (platelet derived growth factor receptor beta)
- TRPC6 (transient receptor potential cation channel subfamily C member 6)

Protein markers (3):
PDGFRB CSPG4 TRPC6

Cell type: lung pericyte, lung
Located in: alveolus of lung on respiratory bronchiole; pulmonary alveolar duct; pulmonary alveolar parenchyma
